metal ion transmembrane transporter activity (GO:0046873)
Homo sapiens, miEAA, GO Annotations indirect mature

microRNAs (15):
hsa-let-7c-5p, hsa-miR-16-5p, hsa-miR-190a-3p, hsa-miR-30a-5p, hsa-miR-329-3p, hsa-miR-362-3p, hsa-miR-3941, hsa-miR-4719, hsa-miR-4789-5p, hsa-miR-5011-5p, hsa-miR-5580-3p, hsa-miR-603, hsa-miR-6504-3p, hsa-miR-8485, hsa-miR-935
